# hsa-miR-4428

Organism: Homo sapiens
Source: ENCORI (starBase), predicted sites supported by Argonaute CLIP-seq

Targets (782):
ABHD10 ABHD2 AC006064.6 AC011511.4 AC015813.2 AC023055.1 AC087632.2 AC120057.2 ACSL6 ADAM17 ADAMTS2 ADAR ADGRG1 ADSS2 AFF4 AGO1 AGO3 AGT AHCYL1 AHDC1 AK4 AL049779.1 AL135905.2 ALKBH5 ALPK3
ALPL AMMECR1 AMOTL1 AMOTL2 ANK3 ANKRD17 ANKRD52 ANP32E AP000944.5 AP3D1 AP5M1 APH1A APTX ARCN1 ARF3 ARFGEF2 ARHGEF12 ARIH1 ARK2N ARL5A ARMC8 ARPP19 ARPP21 ASF1A ASH1L
ATP6AP1 ATP6V0E1 ATP6V1C1 ATP8B2 BAZ2B BBS10 BCL7A BCL9 BCORL1 BHLHE40 BLNK BMI1 BMP2 BNC2 BRAF BRD4 BROX BSN BTF3L4 BTG2 BTN2A2 C12orf43 C1orf21 C6orf62 CACNG7
CALM1 CALR CAMK2N1 CANX CAPN2 CBFB CBX5 CCDC117 CCDC6 CCND1 CCNY CCT8 CD164 CD2AP CD47 CD80 CDC42EP2 CDC42SE1 CDK12 CDK4 CDR2L CELF1 CELF2 CEMIP2 CEP170
CERS5 CERS6 CGA CHD4 CHD9 CHIC1 CHST11 CHSY1 CHTF8 CHUK CKAP5 CKMT2 CLASP1 CLCN3 CLN6 CNKSR3 CNOT6 COCH COL12A1 COL1A1 COPS7A COPS7B CPNE3 CPTP CREB1
CREB5 CRTC3 CRYM CSE1L CSGALNACT2 CSNK1G1 CSNK2A1 CSRP3 CST3 CTDSPL2 CTNNB1 CTPS2 CUL4B CYB561 CYB561A3 CYTH1 DAZAP2 DBNDD1 DCAF12 DCAF7 DCBLD1 DCP2 DCTN5 DCTN6 DDB1
DDX54 DENND3 DERPC DESI2 DGCR2 DIAPH1 DLG1 DLG2 DLG5 DLX1 DNAAF9 DNAJA1 DNAJB14 DNAJB2 DNAJB6 DNAJC27 DOK3 DPF2 DPYSL2 DTX3L DUSP4 DYNC1I2 DYNLT1 E2F2 EBF3
EEIG1 EFEMP1 EFNB1 EFNB3 EGFR EGR1 EGR3 EHD1 EI24 EIF2AK1 EIF4B EIF4E2 ELF3 ELK4 ELL EMB EMC1 ENSA EP400 EPAS1 EPB41L1 EPHA7 EPM2AIP1 ERBB4 ERG28
ERGIC1 ERLIN1 ETF1 ETS1 ETS2 EXTL2 F8A1 FADS2 FAF2 FAM217B FAM234B FAM78A FBXL19 FBXL3 FBXO31 FBXO45 FBXW11 FCGRT FEM1A FGR FLOT2 FLT1 FNBP1 FOS FOXF1
FOXP1 FRMD3 FRMD4B FRS2 FRY FSTL4 FUT4 FZD4 GABARAP GABARAPL1 GABRA1 GABRA3 GABRG2 GAN GATAD2B GDF11 GDPD5 GGCT GID8 GIGYF1 GIMAP1-GIMAP5 GIMAP5 GIPC1 GLCE GLUD1
GMFB GNB3 GNG12 GNPDA1 GOLGA1 GOLM1 GPCPD1 GPR176 GPR63 GPRC5A GREM1 GRIA2 GYG1 H1-0 H2BC21 HACD2 HCLS1 HERC2 HERC3 HEY1 HHIP HILPDA HIPK1 HIVEP1 HMCES
HNRNPH2 HOXB4 HOXB8 HOXC4 HOXD11 HOXD3 HS3ST3B1 HSPA12A HYCC2 ICE2 IER5 IFNLR1 IFT54 IGFBP3 IGKC IGSF8 IL18BP INO80D INPP5B INSR INTS9 IPO5 IQGAP1 IQSEC1 IRF2BP1
IRF4 IST1 ITGA2 ITGA4 ITGAV ITPKB ITPR3 IVNS1ABP JADE2 JRK KAT6A KCNC4 KCND3 KCTD19 KDELR1 KDELR2 KDM5A KIAA1217 KIF13A KIF3B KLB KLC1 KLF3 KLF7 KLHDC3
KLHL13 KLHL21 KLHL24 KLHL3 KMT2A KMT2E KPNA4 KPNA6 KRR1 KXD1 LCOR LDLR LEPROT LHFPL2 LIFR LIN7C LINGO1 LIX1L LMBR1 LONRF2 LRATD2 LRCH1 LRRC14 LRRC59 LTBP2
LUZP1 LYSMD2 LYVE1 MAF MAML1 MANEAL MAP3K6 MAPRE3 MARCHF3 MARCHF6 MARVELD1 MAX MDFIC MDN1 MECP2 MED22 MED29 MEF2A MEF2D MFNG MGAT4A MIB1 MICOS10 MIDN MIEF1
MIGA1 MLEC MLLT1 MMRN2 MOB3A MPZL2 MRPL19 MRPL3 MRPS27 MRRF MRTFB MSC MSI2 MTCL2 MTMR4 MTRES1 MTRR MTX2 MUL1 MXD1 MXD4 MYEF2 MYH9 MYLIP MYO1C
NAGK NBPF10 NCBP1 NCEH1 NCOA4 NCOA6 NDUFA10 NECAP2 NECTIN1 NECTIN3 NELFB NF1 NFASC NFAT5 NFATC3 NFATC4 NFE2L1 NFIC NFYC NHLRC3 NID1 NIFK NIPAL1 NLN NOLC1
NOTCH2 NOVA2 NPEPPS NPM1 NPNT NR1D1 NR2C2 NR6A1 NREP NRIP3 NRP2 NSD1 NSD3 NUAK1 NUDCD3 NUP85 NXF1 OAS2 OCRL ODF2 OLA1 OTULIN OXSR1 PAAF1 PACS1
PAFAH1B1 PAFAH1B3 PAK2 PAPOLA PARD6G PATL1 PCDHGA1 PCDHGA10 PCDHGA11 PCDHGA12 PCDHGA2 PCDHGA3 PCDHGA4 PCDHGA5 PCDHGA6 PCDHGA7 PCDHGA8 PCDHGA9 PCDHGB1 PCDHGB2 PCDHGB3 PCDHGB4 PCDHGB5 PCDHGB6 PCDHGB7
PCDHGC3 PCDHGC4 PCDHGC5 PCGF5 PCLAF PDGFC PDK4 PDP1 PDS5A PER2 PER3 PEX2 PFN2 PHACTR4 PHF12 PHF20 PHF21A PHLDB1 PHYHIPL PIGN PINX1 PIP4K2A PJA2 PKIA PLA2R1
PLAC8 PLXNC1 PML POGK POLR1B POLR3F POU2AF1 POU2F1 PPP1R12A PPP1R12B PPP2CB PPP2R5C PPP2R5E PPP6C PPRC1 PRDM1 PRELID3B PRKD2 PRLR PROCR PROSER1 PRP4K PRR14L PRUNE2 PSMD1
PSMD3 PTEN PTGES3 PTGR3 PTK7 PTP4A1 PTP4A2 PTPN13 PTPN9 PTPRB PUM2 PURB PXDN QSER1 R3HDM1 RAB1B RAB30 RAB7A RAD21 RAI1 RALBP1 RAP1A RAP2A RAPGEF2 RARG
RASA1 RASGRP1 RASSF2 RAVER1 RBM23 RBM47 RCOR1 RDH11 RETREG3 RFX3 RGMB RHEB RHOF RIC1 RIC8A RICTOR RIMOC1 RLF RLIM RND3 RNF10 RNF123 RNF125 RNF144B RNF167
RNF169 RNF20 RNF217 RPRD1B RPS23 RPS28 RREB1 RSF1 RUSC1 RYBP SALL1 SARNP SAT1 SBNO1 SCAP SCD SCRN1 SDHC SEH1L SEMA5A SEPTIN11 SERINC3 SERPINE1 SETD3 SF1
SF3B4 SFPQ SFT2D2 SH2B3 SHKBP1 SIRPA SKAP2 SLC16A1 SLC1A1 SLC1A2 SLC20A1 SLC22A5 SLC23A2 SLC29A2 SLC30A6 SLC3A2 SLC41A1 SLC44A1 SLC46A3 SLC67A2 SLC6A1 SLC6A6 SLC71A2 SLC7A1 SLC7A6
SLCO1A2 SMARCA2 SMG6 SMU1 SNRPB SNRPD1 SNX11 SNX27 SNX30 SNX9 SOCS3 SOCS5 SON SORL1 SOX4 SOX7 SPARC SPOPL SPRED1 SPRY1 SPRY4 SPRYD3 SREBF2 SRI SRP72
SRRM2 SRSF1 SSH2 SSR1 STARD4 STK10 STK24 STK4 STK40 STRBP STX12 STX3 SUN1 SUPT16H SUPT7L SWT1 SYBU TAGAP TALDO1 TAOK1 TARDBP TBC1D13 TBC1D16 TBC1D5 TBL1XR1
TCF4 TDRP TEAD1 TERF2 TFAM TGFBRAP1 TIMP3 TLE3 TMBIM6 TMED5 TMEM123 TMEM164 TMEM165 TMEM167B TMEM185B TMEM254 TMEM33 TMEM60 TMSB4X TNFAIP3 TNFRSF21 TNKS TNRC6A TNRC6B TNS3
TOMM20 TOP2B TOP3B TOX3 TPD52L2 TPI1 TPM3 TRAM2 TRAPPC10 TRDMT1 TRIM33 TRIM37 TRIM52 TRIM8 TTC33 TTN TTYH3 TUBD1 TUBG2 TXLNA TXNIP UBAP2 UBAP2L UBE2A UBE2H
UBE2R2 UBE2Z UBE3B UBN2 UBR5 UBTD2 UBXN2B UCP2 UNC5B USP22 VAMP1 VAT1L VGLL3 VPS35 VPS41 VSNL1 WAC WDR41 WDTC1 WNT10B WSB2 XPO1 XRCC5 XYLT1 YIPF6
YPEL5 YWHAE YWHAH YWHAZ YY1AP1 ZBTB1 ZBTB18 ZC3H12C ZCCHC2 ZEB1 ZFHX3 ZFHX4 ZFP1 ZFP36 ZFP36L2 ZFP91 ZMAT3 ZMIZ1 ZMYM2 ZMYM3 ZNF12 ZNF22 ZNF264 ZNF318 ZNF395
ZNF451 ZNF561 ZNF644 ZNF664 ZNF689 ZNF704 ZNHIT6
